Neisseria polysaccharea: curated Gene Ontology annotations
Source: UniProt-GOA
Evidence codes: EXP inferred from experiment

amylosucrase activity (molecular function, GO:0047669)
- ams (Amylosucrase): enables, EXP PMID:10828446; enables, EXP PMID:10767427
